GO term: Barr body
Species: Sus scrofa
Database: Gene Ontology annotations
Description: A structure found in a female mammalian cell containing an unpaired X chromosome that has become densely heterochromatic, silenced and localized at the nuclear periphery.
Identifier: GO:0001740
Parent terms: is a nuclear chromosome; is a X chromosome
Aspect: cellular component
Evidence codes: IBA biological aspect of ancestor; IEA electronic annotation

Genes annotated directly (3):
- LRIF1 (ligand dependent nuclear receptor interacting factor 1): located in, IEA
- MACROH2A2 (macroH2A.2 histone): located in, IEA
- SMCHD1 (structural maintenance of chromosomes flexible hinge domain containing 1): is active in, IBA | located in, IEA
